Gene set: GOBP_THYMUS_DEVELOPMENT
Species: Homo sapiens
Database: MSigDB 2026.2.Hs, GO biological process
Description: thymus development
Exact source: GO:0048538

Members (16):
AIRE, EPHB3, FADD, FGF10, FOXE1, FOXI3, FOXN1, HAND2, HES1, RIPK3, SHH, SIX1, SOD1, TBX1, TGFBR1, ZBTB1
